Organism: Drosophila melanogaster
Source: Alliance of Genome Resources disease annotations
Evidence codes: IEA electronic annotation

Associated genes (2):
- hbn (homeobrain): implicated via orthology, IEA based on ALX3 (Hsa)
- Pph13 (PvuII-PstI homology 13): implicated via orthology, IEA based on ALX3 (Hsa)

Disease: frontonasal dysplasia 1
A frontonasal dysplasia that is characterized by hypertelorism, wide nasal bridge, broad columella, widened philtrum, widely separated narrow nares, poor development of nasal tip, midline notch of the upper alveolus, columella base swellings and a low hairline, and has material basis in homozygous mutation in the aristaless-like homeobox-3 gene (ALX3) on chromosome 1p13.
Identifier: DOID:0081045
Synonyms: FND1
Parent terms: is a autosomal recessive disease; is a frontonasal dysplasia; is a dysostosis; is a Hypertelorism
